Infantile dystonia-parkinsonism ORPHA:238455
Homo sapiens, Enrichr library Orphanet Augmented 2021

Set type: genes associated with a disease
Resource: http://www.orphadata.org/

Genes (101):
ACTN3, ADAMTS20, ADRA2B, ALPG, BTBD17, CACNA1H, CACNA2D2, CACNG4, CALCR, CATSPER4, CCDC63, CCM2L, CHST8, CILP2, CLDN6, COL26A1, COL2A1, CRABP1, CRYGEP, DISP3, DPPA5, ECEL1, ECEL1P1, EPHA8, ESPNP,
EVX1, FAM90A28P, FBN3, FGF19, FGF4, GDF3, GET1P1, GFY, GHRHR, GNAQP1, GOLGA6D, GPC2, GPR139, GPR50, GRK1, GRM4, HCN4, HES3, HRH3, HTR3A, IGDCC3, IGFBPL1, IGSF9, KCNQ2, KIF1A,
KIF26A, KIRREL2, KLF18, KLRG2, LPCAT1, LY6L, MAFA, MAPK15, MSI1, MYCN, NALF2, NANOGP8, NEUROD4, NEUROG1, NKAIN1, NKD2, OLIG3, OPTC, OTOG, OTX2, P2RX2, PCDHA1, PCDHA11, PCDHA12, PCDHA2,
PHF21B, PLA2G3, PLEKHG4B, PRPH, PRR36, RIMS4, RPRM, SALL4, SBK2, SELENOV, SLC22A31, SLC6A18, SLC6A3, SLC7A3, SMTNL2, SOX3, SPATA31A1, SPSB4, TACR3, TSPEAR, TUBB8, VASH2, XKR7, YBX2, ZIC3,
ZSCAN10
